GO term: skeletal system development
Species: Danio rerio
Database: Gene Ontology annotations
Description: The process whose specific outcome is the progression of the skeleton over time, from its formation to the mature structure. The skeleton is the bony framework of the body in vertebrates (endoskeleton) or the hard outer envelope of insects (exoskeleton or dermoskeleton).
Identifier: GO:0001501
Synonyms: skeletal development
Parent terms: is a system development; is a animal gross anatomical part developmental process
Child terms with annotated genes: skeletal system morphogenesis (182); embryonic skeletal system development (160); cartilage development (107); bone development (47)
Aspect: biological process
Evidence codes: IBA biological aspect of ancestor; IEA electronic annotation; IGI genetic interaction; IMP mutant phenotype

Genes annotated directly (19):
- pkdccb (protein kinase domain containing, cytoplasmic b): involved in, IBA; IEA
- itpr3 (inositol 1,4,5-trisphosphate receptor, type 3): acts upstream of or within, IMP PMID:28835471
- xpr1b (xenotropic and polytropic retrovirus receptor 1b): acts upstream of or within, IMP PMID:25220463
- stat3 (signal transducer and activator of transcription 3 (acute-phase response factor)): acts upstream of or within, IMP PMID:28222105
- wnt5b (wingless-type MMTV integration site family, member 5b): acts upstream of or within, IMP PMID:9598355
- meox1 (mesenchyme homeobox 1): acts upstream of or within, IMP PMID:30277257
- cog4 (component of oligomeric golgi complex 4): acts upstream of or within, IMP PMID:30290151
- apc (APC regulator of WNT signaling pathway): acts upstream of or within, IMP PMID:15358764
- bmp7b (bone morphogenetic protein 7b): involved in, IEA
- acvr2aa (activin A receptor type 2Aa): acts upstream of or within, IMP PMID:15977175
- tfap2a (transcription factor AP-2 alpha): acts upstream of or within, IMP PMID:14534133; IMP PMID:14985255 | involved in, IBA
- col27a1a (collagen, type XXVII, alpha 1a): acts upstream of or within, IGI with ZFIN:ZDB-MRPHLNO-100119-2, ZFIN:ZDB-MRPHLNO-100119-4 PMID:20041163; IMP PMID:20041163 | involved in, IBA
- casr (calcium sensing receptor): acts upstream of or within, IMP PMID:23911792
- ext2 (exostosin glycosyltransferase 2): acts upstream of or within, IMP PMID:18654627
- uts2r3 (urotensin-2 receptor 3): acts upstream of or within, IMP PMID:30420648
- fgf3 (fibroblast growth factor 3): acts upstream of or within, IMP PMID:15228953
- nkx3.3 (NK3 homeobox 3): involved in, IEA
- nkx3-2 (NK3 homeobox 2): involved in, IEA
- col27a1b (collagen, type XXVII, alpha 1b): acts upstream of or within, IGI with ZFIN:ZDB-MRPHLNO-100119-2, ZFIN:ZDB-MRPHLNO-100119-4 PMID:20041163

Genes annotated directly: involved in, IBA (12):
acana, hapln1a, pth4, ncanb, hapln1b, mmp16b, col15a1b, nog1, nog2, pax1b, hapln4, nog3

Further genes annotated to more specific terms (245):
acsl4b, acvr1l, adarb1a, adgrg6, alcama, aldh7a1, alx1, alx3, amer1, and1, ankrd11, atp2b1a, atp6v1h, b3gat3, b4galt7, barx1, bcl9, bglap, bglapl, bicra, cachd1, caspa, ccdc57, cdh2, chd5,
chd7, chrna1, cmn, cnbpa, col11a1a, col11a2, col5a3b, col9a1b, creb3l2, crispld2, csf1ra, cyp26b1, dcaf7, dchs2, ddrgk1, disp1, dlx1a, dlx2a, dlx2b, dlx3b, dlx4a, dlx4b, dlx5a, dlx6a, dnmt1,
ece1, edar, edaradd, ednrab, efemp1, egf, egr1, eif3ea, elf3, ep300b, erbb3b, esr1, esr2b, evx1, faf1, fam20b, fam50a, fgf8a, fgfr1a, fgfr1b, fgfr2, fn1a, foxc1a, foxc1b, foxd3,
foxe1, fras1, fsta, furinb, gata3, gdf5, gdf6a, gfpt1, gja1b, gldc, gnas, gnptab, gper1, grhl3, gria2a, hacl2, hand2, hcfc1b, hdac1, hdac4, hmgcrb, hmgcs1, hoxa11a, hoxa11b, hoxa3a,
hoxa4a, hoxa9a, hoxa9b, hoxb3a, hoxb4a, hoxb9a, hoxc11a, hoxc3a, hoxc4a, hoxc9a, hoxd11a, hoxd3a, hoxd4a, hoxd9a, htt, inka1a, irf6, irx5a, itga8, jag1b, kat2a, kat2b, kat6a, kdm2bb, kdm6a,
kif5ba, kif5bb, kmt2d, kras, l1camb, leo1, lrif1, lrp5, ltbp1, ltv1, mab21l2, macc1, marcksl1a, marcksl1b, matn1, mbtps1, med12, med14, mef2ca, megf6a, megf6b, meis1b, meis2a, mia2, mia3,
mmachc, msx1b, mustn1a, mustn1b, mynn, nbas, ndnf, nipbla, nipblb, nkx2-5, nomo, notch2, nr1h3, nr5a2, nsd2, ocrl, ostn, pak1, pappa2, pappaa, pard3aa, pard3ab, pdgfra, pdgfrb, phf8,
phospho1, piezo1, pitx2, pkn2a, plcb3, pls3, plxna3, polr1a, polr1d, ponzr1, ppm1aa, prdm5, pygo2, rad21a, rap1ab, rap1b, rbck1, rbm24a, rbm24b, rflnb, rnf2, rpl13, runx2b, runx3, s1pr2,
scfd1, sec23a, sec23b, sec24d, sema3d, sh3pxd2b, sharpin, shha, shhb, shrprbck1r, skia, slc10a7, smarcal1, smc5, smchd1, smo, smoc2, snorc, sox9a, sp7, specc1lb, sphk2, spi1b, spns2, sulf2a,
sulf2b, tasp1, tbx1, tfap2b, tln1, trrap, tshz2, tsku, tspeara, tspearb, ucmab, urp1, uxs1, vdrb, wars1, wls, wnt16, wnt4, wrn, yap1
